GO term: ubiquitin conjugating enzyme binding
Species: Gallus gallus
Database: Gene Ontology annotations
Description: Binding to a ubiquitin conjugating enzyme, any of the E2 proteins.
Identifier: GO:0031624
Parent terms: is a ubiquitin-like protein conjugating enzyme binding
Aspect: molecular function
Evidence codes: IBA biological aspect of ancestor; IEA electronic annotation

Genes annotated directly (1):
- ARIH1 (ariadne RBR E3 ubiquitin protein ligase 1): enables, IBA; IEA

Genes annotated directly: enables, IEA (5):
AUP1, PARK2, PPARA, TRAF6, ZMYM2

Genes annotated directly: enables, IBA (10):
- ANKIB1 (ankyrin repeat and IBR domain containing 1)
- RNF14 (ring finger protein 14)
- RNF144A (ring finger protein 144A)
- RNF19A (ring finger protein 19A, RBR E3 ubiquitin protein ligase)
- RNF19AL (E3 ubiquitin-protein ligase RNF19A-like)
- SIAH1 (siah E3 ubiquitin protein ligase 1)
- SIAH2 (siah E3 ubiquitin protein ligase 2)
- SIAH3 (siah E3 ubiquitin protein ligase family member 3)
- TOLLIP (toll interacting protein)
- UBE3D (ubiquitin protein ligase E3D)
